# cytosolic ribosome assembly

Organism: Rattus norvegicus
Source: Gene Ontology annotations
Aspect: biological process
Evidence codes: IBA biological aspect of ancestor; IEA electronic annotation; ISO sequence orthology; ISS sequence or structural similarity

The aggregation, arrangement and bonding together of the large and small ribosomal subunits into a functional cytosolic ribosome. Distinct stages of this process take place first in the nucleolus, then in the nucleus and finally in the cytosol.

Genes annotated directly (6):
- C1qbp (complement C1q binding protein): involved in, ISS; IEA; ISO
- Ddx3x (DEAD-box helicase 3, X-linked): involved in, ISO
- Efl1 (elongation factor like GTPase 1): involved in, IBA; IEA; ISO
- Eif6 (eukaryotic translation initiation factor 6): involved in, IEA; ISO
- Sbds (Sbds, ribosome maturation factor): involved in, IEA; ISS; ISO
- Zfp574 (zinc finger protein 574): involved in, ISS; IEA; ISO

Further genes annotated to more specific terms (4):
Rpl38, Prkdc, Xrcc5, Abt1

Identifier: GO:0042256
Synonyms: mature ribosome assembly
Parent terms: is a ribosome assembly
Child terms with annotated genes: 90S preribosome assembly (1); cytosolic small ribosomal subunit assembly (3)
